Organism: Schizosaccharomyces pombe
Source: Gene Ontology annotations
Aspect: molecular function
Evidence codes: EXP inferred from experiment; IBA biological aspect of ancestor; IDA direct assay; IPI physical interaction

Genes annotated directly (4):
- puf1 (RNA-binding protein): enables, IDA PMID:31294800; IBA
- zfs1 (zinc finger protein): enables, IPI with arz1 PMID:18042546; IPI with stg1 PMID:22907753; IPI with mus7 PMID:22907753; IPI with pfl7 PMID:22907753; 3 more
- rnc1 (RNA-binding protein Rnc1): enables, IDA (has input pmp1; part of 3'-UTR-mediated mRNA stabilization; part of negative regulation of cell integrity MAPK cascade) PMID:12931193; IBA
- lsm1 (mRNA-decapping complex subunit Lsm1): enables, EXP PMID:32518066

Genes annotated directly: enables, IBA (5):
- zta1 (NADPH quinone oxidoreductase/ARE-binding protein)
- puf2 (pumilio family RNA-binding protein Puf2)
- rrp43 (exosome subunit Rrp43)
- rrp45 (exosome subunit Rrp45)
- rrp42 (exosome subunit Rrp42)

GO term: mRNA 3'-UTR AU-rich region binding
Binding to a region containing frequent adenine and uridine bases within the 3' untranslated region of a mRNA molecule or in pre-mRNA intron. The ARE-binding element consensus is UUAUUUAUU. ARE-binding proteins control the stability and/or translation of mRNAs.
Identifier: GO:0035925
Synonyms: adenylate/uridylate-rich element binding; mRNA 3'-UTR adenylate/uridylate-rich element binding
Parent terms: is a mRNA 3'-UTR binding
